Organism: Arabidopsis thaliana
Source: Gene Ontology annotations
Aspect: biological process
Evidence codes: IMP mutant phenotype

Genes annotated directly (2):
- AT3G13610 (2-oxoglutarate (2OG) and Fe(II)-dependent oxygenase superfamily protein): acts upstream of or within, IMP PMID:16036580
- MC8 (metacaspase 8): acts upstream of or within, IMP PMID:17998208

GO term: hydrogen peroxide-mediated programmed cell death
Programmed cell death induced by hydrogen peroxide. Programmed cell death is the cell death resulting from activation of endogenous cellular processes.
Identifier: GO:0010421
Synonyms: programmed cell death in response to hydrogen peroxide
Parent terms: is a programmed cell death in response to reactive oxygen species
